# ZNF532 (zinc finger protein 532)

Organism: Homo sapiens
Source: ChEA3 tissue library, retina
Content: genes co-expressed with the factor in samples of this tissue

Co-expressed genes (300):
MBTD1, NOL4, ZNF397, ARK2C, ZKSCAN2, THOC1, MTMR4, ADAMTS18, YPEL1, CDH20, ASXL3, RPAIN, SMAD4, PARP6, LUC7L, TCF12, LUC7L3, MUM1, CEP95, ZNF594, ZNF286A, ZNF559, ZNF207, TP53BP1, SMARCE1,
PCDH19, POGZ, DNMT3B, RAX, MEX3A, RHBDL3, LRRC37B, USP43, MSL1, ZNF711, GOLGA6L9, ZNF559-ZNF177, ZNF528, ZNF154, WSB1, KIAA0408, LIG3, ULK2, TMEM121B, ZIC3, ZNF521, NCBP3, KIAA0753, MKS1, GABPB1,
RBM5, ZNF781, CENPV, DPY19L3, GTF2IP1, GSE1, CHRNB4, CECR2, NCAN, OLIG2, SETBP1, DDX17, CDK5R1, MSI2, VASH2, SEZ6L, SRSF5, NINL, ARGLU1, INSM1, ZNF558, RBM25, ZNF266, DMTF1, SEMA6D,
ZMAT1, NOVA2, DCAF7, PAFAH1B1, MYO15B, POLI, TMTC2, MYEF2, ZSCAN29, DACH1, ZNF738, NREP, RND2, DCTN5, GPR173, MIB1, ZSCAN2, ZSWIM5, RRN3P1, ATAT1, C2CD5, RP5-981L23.2, PAXBP1, PTPRO, CLK1,
DNAAF9, CASC3, ZNF551, PHC1, SHD, GOLGA2P7, HMGN2P15, STMN1, ZNF776, SEMA6A, WDR19, NES, GTF2IP4, TEX14BP, ZNF84, TRIM67, BACH2, SLC7A3, RP11-835E18.4, NUDT11, CACNG4, SETD6, VANGL2, PNISR, MLLT10,
TSTD2, WDR48, CNTNAP4, HNRNPDL, PREX1, PAK5, SEPTIN3, ANKRD10, NCAM1, CBLN2, DACH2, WASH5P, LYSMD4, MMD, PCGF3, ZNF300, ILF3, RBM4B, KLHL14, NEXMIF, UBXN7, NXF2B, LRRN3, SBK1, TIA1,
TTC3, OSGEP, NBPF12, TCF4, KMT5B, SRRM4, STX16-NPEPL1, CCP110, CXXC4, SPIN3, KIDINS220, IGF2BP1, RAB11FIP1P1, SCN3B, ARHGEF7, SHF, CBFA2T3, LRRTM2, TCP11X2, ZIK1, RP11-437B10.1, PTPRD, FNBP1L, TTC14, HNRNPA1,
TMTC4, RBM6, RNF112, RIMS3, PIAS1, ARMCX4, PRPF39, H3-3A, SETD5, GDPD2, GNG2, VEZF1, BNIP3P9, DDX39B, CARD8, CADM3, RFX7, LGI4, RELCH, CD24, ABCD4, ZNF22, TMEM132E, NALF2, ZIC2,
SUPT20H, VSTM2B, DLG3, SUGP2, MAPK8, SOX2, CELF5, ZNF833P, ZNF423, ZSCAN9, SFPQ, SMIM17, TOX3, METTL3, TMSB15A, CELF1, ZNF821, DCTN4, PIP4K2B, ZNF606, CNOT6, DRP2, RBM8A, NR2C2, CTC-325H20.7,
SLC4A8, MAGEE2, TMEM35A, PPM1D, ZCCHC12, MTERF2, NSG2, DDX5, ZNF117, HNRNPA3, TRA2A, MARCHF8, LMBR1L, CCNT2, PLPPR1, TNKS, TRIM24, XPR1, NPR2, SEMA6C, SENP7, EPC1, RBMX, MTERF4, NSD3,
PCDH11X, GPM6A, RNF38, CDK5RAP3, UHRF2, ZCCHC18, ZNF337, RP11-266L9.6, PLP1, PAK3, ZNF512, DLL4, PDE7A, ZNF627, GRIA2, HNRNPH1, EIF4G2, ZNF662, SHISA7, SF3B1, RNF144A, CRACD, RTL5, ZNF248, TSPOAP1,
ZNF417, ZNF135, MATCAP1, PNN, SECISBP2, NNAT, CUX2, TARDBP, PKIA, MTCL2, RSRC2, TEKT1, CD200, NRCAM, ZDHHC8BP, JMJD7-PLA2G4B, RP4-669P10.19, CCDC14, LDLRAD3, PIK3C3, ZFP90, SLC25A27, SRSF11, FAR2P2, CH17-258A22.4
